GO term: negative regulation of hematopoietic progenitor cell differentiation
Species: Homo sapiens
Database: Gene Ontology annotations
Description: Any process that stops, prevents or reduces the frequency, rate or extent of hematopoietic progenitor cell differentiation.
Identifier: GO:1901533
Synonyms: down regulation of haematopoietic progenitor cell differentiation; down regulation of haemopoietic progenitor cell differentiation; down regulation of hemopoietic progenitor cell differentiation; down-regulation of haematopoietic progenitor cell differentiation; down-regulation of haemopoietic progenitor cell differentiation; down-regulation of hemopoietic progenitor cell differentiation
Parent terms: is a negative regulation of cell differentiation; is a regulation of hematopoietic progenitor cell differentiation
Regulates: negatively regulates hematopoietic progenitor cell differentiation
Child terms with annotated genes: negative regulation of hematopoietic stem cell differentiation (5); negative regulation of myeloid progenitor cell differentiation (1); negative regulation of lymphoid progenitor cell differentiation (4)
Aspect: biological process
Evidence codes: IEA electronic annotation; IMP mutant phenotype; ISS sequence or structural similarity

Genes annotated directly (3):
- MYB (MYB proto-oncogene, transcription factor): involved in, IMP PMID:28111278
- METTL14 (methyltransferase 14, N6-adenosine-methyltransferase non-catalytic subunit): acts upstream of, IMP PMID:29290617
- MIXL1 (Mix paired-like homeobox): involved in, ISS; IEA

Further genes annotated to more specific terms (10):
DPF2, HES1, HES5, HSPA9, N4BP2L2, NFE2L2, NOTCH1, PCID2, TCF15, TMSB4X
